Disease: acute myeloid leukemia
Species: Xenopus laevis
Database: Alliance of Genome Resources disease annotations
Description: A myeloid leukemia that is characterized by the rapid growth of abnormal white blood cells that accumulate in the bone marrow and interfere with the production of normal blood cells.
Identifier: DOID:9119
Synonyms: acute myeloblastic leukaemia; acute myeloblastic leukemia; acute myeloblastic leukemias; Acute Myelocytic Leukemia; Acute Myelocytic Leukemias; acute myelogenous leukaemia
Parent terms: is a myeloid leukemia
Child terms with annotated genes: acute promyelocytic leukemia (16); childhood acute myeloid leukemia (2); acute erythroid leukemia (1); acute myelomonocytic leukemia (8); acute megakaryocytic leukemia (12); acute monocytic leukemia (2)
Evidence codes: IEA electronic annotation

Associated genes (176):
- abcc3.L: marker via orthology, IEA based on ABCC3 (Hsa)
- abcc3.S: marker via orthology, IEA based on ABCC3 (Hsa)
- abcg2.L: marker via orthology, IEA based on ABCG2 (Hsa)
- abcg2.S: marker via orthology, IEA based on ABCG2 (Hsa)
- abl1.L: implicated via orthology, IEA based on ABL1 (Hsa)
- abl1.S: implicated via orthology, IEA based on ABL1 (Hsa)
- acsl6.L: implicated via orthology, IEA based on ACSL6 (Hsa)
- anapc2.L: marker via orthology, IEA based on ANAPC2 (Hsa)
- asxl1.L: implicated via orthology, IEA based on ASXL1 (Hsa)
- asxl1.S (ASXL transcriptional regulator 1 S homeolog): implicated via orthology, IEA based on ASXL1 (Hsa)
- bcl2.L: implicated via orthology, IEA based on BCL2 (Hsa)
- bcl2.S: implicated via orthology, IEA based on BCL2 (Hsa)
- bcl2l10.L: implicated via orthology, IEA based on BCL2L10 (Hsa)
- bcl2l10.S: implicated via orthology, IEA based on BCL2L10 (Hsa)
- bmi1.L: implicated via orthology, IEA based on BMI1 (Hsa)
- bmi1.S: implicated via orthology, IEA based on BMI1 (Hsa)
- brd7.L: marker via orthology, IEA based on BRD7 (Hsa) | implicated via orthology, IEA based on BRD7 (Hsa)
- btg1.L: marker via orthology, IEA based on BTG1 (Hsa)
- btg1.S: marker via orthology, IEA based on BTG1 (Hsa)
- calr.L: marker via orthology, IEA based on CALR (Hsa)
- calr.S (calreticulin homeolog S): marker via orthology, IEA based on CALR (Hsa)
- cbl.L: implicated via orthology, IEA based on CBL (Hsa)
- cbl.S: implicated via orthology, IEA based on CBL (Hsa)
- ccna1.L: marker via orthology, IEA based on CCNA1 (Hsa)
- ccna1.S: marker via orthology, IEA based on CCNA1 (Hsa)
- ccnd1.L: marker via orthology, IEA based on CCND1 (Hsa)
- ccnd1.S: marker via orthology, IEA based on CCND1 (Hsa)
- cd86.L: marker via orthology, IEA based on CD86 (Hsa)
- cd86.S: marker via orthology, IEA based on CD86 (Hsa)
- cdh1.L: implicated via orthology, IEA based on CDH1 (Hsa)
- cdh1.S: implicated via orthology, IEA based on CDH1 (Hsa)
- cdkn2b.L (cyclin-dependent kinase inhibitor 2B L homeolog): implicated via orthology, IEA based on CDKN2B (Hsa)
- cdkn2b.S: implicated via orthology, IEA based on CDKN2B (Hsa)
- cebpa.L (CCAAT enhancer binding protein alpha L homeolog): implicated via orthology, IEA based on CEBPA (Hsa)
- cebpa.S: implicated via orthology, IEA based on CEBPA (Hsa)
- cflar.L (CASP8 and FADD like apoptosis regulator L homeolog): marker via orthology, IEA based on CFLAR (Hsa)
- cflar.S: marker via orthology, IEA based on CFLAR (Hsa)
- chic2.L: implicated via orthology, IEA based on CHIC2 (Hsa)
- chic2.S: implicated via orthology, IEA based on CHIC2 (Hsa)
- crebbp.L: implicated via orthology, IEA based on CREBBP (Hsa)
- crebbp.S (CREB binding protein S homeolog): implicated via orthology, IEA based on CREBBP (Hsa)
- csf3.L: implicated via orthology, IEA based on CSF3 (Hsa)
- csf3.S (colony stimulating factor 3 S homeolog): implicated via orthology, IEA based on CSF3 (Hsa)
- csf3r.L: implicated via orthology, IEA based on CSF3R (Hsa)
- ctla4.L: implicated via orthology, IEA based on CTLA4 (Hsa)
- ctla4.S: implicated via orthology, IEA based on CTLA4 (Hsa)
- cxcr4.L: implicated via orthology, IEA based on CXCR4 (Hsa) | marker via orthology, IEA based on CXCR4 (Hsa)
- cxcr4.S: implicated via orthology, IEA based on CXCR4 (Hsa) | marker via orthology, IEA based on CXCR4 (Hsa)
- cyp1a1.L: implicated via orthology, IEA based on CYP1A1 (Hsa)
- cyp1a1.S: implicated via orthology, IEA based on CYP1A1 (Hsa)
- cyp2b6.L: implicated via orthology, IEA based on CYP2B6 (Hsa)
- cyp2d6.S: implicated via orthology, IEA based on CYP2D6 (Hsa)
- dlec1.L (DLEC1, cilia and flagella associated protein L homeolog): implicated via orthology, IEA based on DLEC1 (Hsa)
- dnmt1.L: marker via orthology, IEA based on DNMT1 (Hsa)
- dnmt1.S (DNA methyltransferase 1 S homeolog): marker via orthology, IEA based on DNMT1 (Hsa)
- dnmt3a.L: implicated via orthology, IEA based on DNMT3A (Hsa)
- dnmt3a.S: implicated via orthology, IEA based on DNMT3A (Hsa)
- ephx1.L: implicated via orthology, IEA based on EPHX1 (Hsa)
- ephx1.S: implicated via orthology, IEA based on EPHX1 (Hsa)
- erbb3.L: implicated via orthology, IEA based on ERBB3 (Hsa)
- erbb3.S: implicated via orthology, IEA based on ERBB3 (Hsa)
- ercc1.L: implicated via orthology, IEA based on ERCC1 (Hsa)
- ercc2.L: implicated via orthology, IEA based on ERCC2 (Hsa)
- erg.L: implicated via orthology, IEA based on ERG (Hsa)
- erg.S: implicated via orthology, IEA based on ERG (Hsa)
- etv6.L: implicated via orthology, IEA based on ETV6 (Hsa)
- etv6.S: implicated via orthology, IEA based on ETV6 (Hsa)
- ezh2.L: implicated via orthology, IEA based on EZH2 (Hsa) | marker via orthology, IEA based on EZH2 (Hsa)
- ezh2.S: marker via orthology, IEA based on EZH2 (Hsa) | implicated via orthology, IEA based on EZH2 (Hsa)
- f3.L: marker via orthology, IEA based on F3 (Hsa)
- f3.S: marker via orthology, IEA based on F3 (Hsa)
- fadd.L: marker via orthology, IEA based on FADD (Hsa)
- fadd.S: marker via orthology, IEA based on FADD (Hsa)
- fanca.L: implicated via orthology, IEA based on FANCA (Hsa)
- fancc.L: implicated via orthology, IEA based on FANCC (Hsa)
- fas.S (Fas cell surface death receptor S homeolog): implicated via orthology, IEA based on FAS (Hsa) | marker via orthology, IEA based on FAS (Hsa)
- fermt2.L: marker via orthology, IEA based on FERMT2 (Hsa)
- fermt2.S: marker via orthology, IEA based on FERMT2 (Hsa)
- fermt3.L: marker via orthology, IEA based on FERMT3 (Hsa)
- fgfr1.L: implicated via orthology, IEA based on FGFR1 (Hsa)
- fgfr1.S: implicated via orthology, IEA based on FGFR1 (Hsa)
- flt3.L: implicated via orthology, IEA based on FLT3 (Hsa)
- flt3.S: implicated via orthology, IEA based on FLT3 (Hsa)
- gata1.L: marker via orthology, IEA based on GATA1 (Hsa)
- gata1.S: marker via orthology, IEA based on GATA1 (Hsa)
- gata2.L: implicated via orthology, IEA based on GATA2 (Hsa) | marker via orthology, IEA based on GATA2 (Hsa)
- gata2.S: implicated via orthology, IEA based on GATA2 (Hsa) | marker via orthology, IEA based on GATA2 (Hsa)
- gfi1.L: implicated via orthology, IEA based on GFI1 (Hsa)
- gfi1.S: implicated via orthology, IEA based on GFI1 (Hsa)
- gfi1b.L: marker via orthology, IEA based on GFI1B (Hsa)
- gpi.L: marker via orthology, IEA based on GPI (Hsa)
- gpi.S: marker via orthology, IEA based on GPI (Hsa)
- gpx1.L: implicated via orthology, IEA based on GPX1 (Hsa)
- gpx1.S: implicated via orthology, IEA based on GPX1 (Hsa)
- gsr.L: marker via orthology, IEA based on GSR (Hsa)
- gstm1.S: implicated via orthology, IEA based on GSTM1 (Hsa)
- gstp1.L: implicated via orthology, IEA based on GSTP1 (Hsa)
- gstt1.L: implicated via orthology, IEA based on GSTT1 (Hsa)
- idh1.L (isocitrate dehydrogenase 1 (NADP+) L homeolog): implicated via orthology, IEA based on IDH1 (Hsa)
- idh1.S: implicated via orthology, IEA based on IDH1 (Hsa)
- idh2.L: implicated via orthology, IEA based on IDH2 (Hsa)
- idh2.S: implicated via orthology, IEA based on IDH2 (Hsa)
- il10.L: marker via orthology, IEA based on IL10 (Hsa)
- il10.S: marker via orthology, IEA based on IL10 (Hsa)
- il6.L: implicated via orthology, IEA based on IL6 (Hsa) | marker via orthology, IEA based on IL6 (Hsa)
- il6.S: marker via orthology, IEA based on IL6 (Hsa) | implicated via orthology, IEA based on IL6 (Hsa)
- itgav.L: implicated via orthology, IEA based on ITGAV (Hsa)
- itgb3.L: implicated via orthology, IEA based on ITGB3 (Hsa)
- jak2.L: implicated via orthology, IEA based on JAK2 (Hsa)
- jak2.S: implicated via orthology, IEA based on JAK2 (Hsa)
- kat6a.L: implicated via orthology, IEA based on KAT6A (Hsa)
- kat6a.S: implicated via orthology, IEA based on KAT6A (Hsa)
- kit.L: implicated via orthology, IEA based on KIT (Hsa)
- kit.S: implicated via orthology, IEA based on KIT (Hsa)
- kmt2a.L: implicated via orthology, IEA based on KMT2A (Hsa)
- kmt2a.S: implicated via orthology, IEA based on KMT2A (Hsa)
- krasl.L: implicated via orthology, IEA based on KRAS (Hsa)
- krasl.S: implicated via orthology, IEA based on KRAS (Hsa)
- lpp.L (LIM domain containing preferred translocation partner in lipoma L homeolog): implicated via orthology, IEA based on LPP (Hsa)
- lpp.S: implicated via orthology, IEA based on LPP (Hsa)
- mdm2.L: marker via orthology, IEA based on MDM2 (Hsa)
- mdm2.S: marker via orthology, IEA based on MDM2 (Hsa)
- mllt10.L: implicated via orthology, IEA based on MLLT10 (Hsa)
- mllt10.S: implicated via orthology, IEA based on MLLT10 (Hsa)
- mthfr.L: implicated via orthology, IEA based on MTHFR (Hsa)
- mthfr.S: implicated via orthology, IEA based on MTHFR (Hsa)
- mtrr.L: implicated via orthology, IEA based on MTRR (Hsa)
- ncoa2.L: implicated via orthology, IEA based on NCOA2 (Hsa)
- ncoa2.S: implicated via orthology, IEA based on NCOA2 (Hsa)
- nf1.L: marker via orthology, IEA based on NF1 (Hsa) | implicated via orthology, IEA based on NF1 (Hsa)
- nf1.S: marker via orthology, IEA based on NF1 (Hsa) | implicated via orthology, IEA based on NF1 (Hsa)
- nos3.L: implicated via orthology, IEA based on NOS3 (Hsa)
- npm1.L: implicated via orthology, IEA based on NPM1 (Hsa)
- npm1.S: implicated via orthology, IEA based on NPM1 (Hsa)
- nqo1.L: implicated via orthology, IEA based on NQO1 (Hsa)
- nras.L: implicated via orthology, IEA based on NRAS (Hsa)
- nsd1.L: implicated via orthology, IEA based on NSD1 (Hsa)
- nsd1.S: implicated via orthology, IEA based on NSD1 (Hsa)
- nup214.L: implicated via orthology, IEA based on NUP214 (Hsa)
- phf6.L (PHD finger protein 6 L homeolog): implicated via orthology, IEA based on PHF6 (Hsa)
- phf6.S: implicated via orthology, IEA based on PHF6 (Hsa)
- picalm.L: implicated via orthology, IEA based on PICALM (Hsa)
- picalm.S: implicated via orthology, IEA based on PICALM (Hsa)
- picalml.L: implicated via orthology, IEA based on PICALM (Hsa)
- picalml.S: implicated via orthology, IEA based on PICALM (Hsa)
- plcb1.L: marker via orthology, IEA based on PLCB1 (Hsa)
- plcb1.S: marker via orthology, IEA based on PLCB1 (Hsa)
- runx1.L: implicated via orthology, IEA based on RUNX1 (Hsa)
- runx1.S: implicated via orthology, IEA based on RUNX1 (Hsa)
- sall4.L: implicated via orthology, IEA based on SALL4 (Hsa)
- sall4.S: implicated via orthology, IEA based on SALL4 (Hsa)
- samhd1.L: implicated via orthology, IEA based on SAMHD1 (Hsa)
- samhd1.S: implicated via orthology, IEA based on SAMHD1 (Hsa)
- sh3gl1.L: implicated via orthology, IEA based on SH3GL1 (Hsa)
- sh3gl1.S (SH3-domain GRB2-like 1 S homeolog): implicated via orthology, IEA based on SH3GL1 (Hsa)
- socs1.L (suppressor of cytokine signaling 1 L homeolog): implicated via orthology, IEA based on SOCS1 (Hsa)
- socs1.S: implicated via orthology, IEA based on SOCS1 (Hsa)
- sod2.L: implicated via orthology, IEA based on SOD2 (Hsa) | marker via orthology, IEA based on SOD2 (Hsa)
- sod2.S (superoxide dismutase 2 S homeolog): implicated via orthology, IEA based on SOD2 (Hsa) | marker via orthology, IEA based on SOD2 (Hsa)
- srsf2.L: implicated via orthology, IEA based on SRSF2 (Hsa)
- srsf2.S: implicated via orthology, IEA based on SRSF2 (Hsa)
- srsf4.L: marker via orthology, IEA based on SRSF4 (Hsa)
- srsf4.S: marker via orthology, IEA based on SRSF4 (Hsa)
- tcn2.L: marker via orthology, IEA based on TCN2 (Hsa)
- tcn2.S: marker via orthology, IEA based on TCN2 (Hsa)
- tert.L: implicated via orthology, IEA based on TERT (Hsa) | marker via orthology, IEA based on TERT (Hsa)
- tet2.L: marker via orthology, IEA based on TET2 (Hsa) | implicated via orthology, IEA based on TET2 (Hsa)
- tet2.S: implicated via orthology, IEA based on TET2 (Hsa) | marker via orthology, IEA based on TET2 (Hsa)
- tfpi2.L: implicated via orthology, IEA based on TFPI2 (Hsa)
- tfpi2.S: implicated via orthology, IEA based on TFPI2 (Hsa)
- tp53.L (tumor protein p53 L homeolog): implicated via orthology, IEA based on TP53 (Hsa)
- tp53.S: implicated via orthology, IEA based on TP53 (Hsa)
- tyms.L: implicated via orthology, IEA based on TYMS (Hsa)
- vegfa.L: implicated via orthology, IEA based on VEGFA (Hsa)
- vegfa.S: implicated via orthology, IEA based on VEGFA (Hsa)
- zrsr2.L: implicated via orthology, IEA based on ZRSR2 (Hsa)

Further genes annotated to more specific terms (24):
- arhgap26.L (Rho GTPase activating protein 26 L homeolog)
- arhgap26.S (Rho GTPase activating protein 26 S homeolog)
- cbfb.L (core-binding factor subunit beta L homeolog)
- cbfb.S (core-binding factor subunit beta S homeolog)
- gmps.L (guanine monophosphate synthase L homeolog)
- gmps.S (guanine monophosphate synthase S homeolog)
- ier2.L (immediate early response 2 L homeolog)
- ier2.S (immediate early response 2 S homeolog)
- jak3.L (Janus kinase 3 (a protein tyrosine kinase, leukocyte) L homeolog)
- kmt2e.L (lysine (K)-specific methyltransferase 2E L homeolog)
- kmt2e.S (lysine (K)-specific methyltransferase 2E S homeolog)
- mrtfa.L (myocardin related transcription factor A L homeolog)
- mrtfa.S (myocardin related transcription factor A S homeolog)
- myc.L (MYC proto-oncogene, bHLH transcription factor L homeolog)
- myc.S (MYC proto-oncogene, bHLH transcription factor S homeolog)
- ncam1.L (neural cell adhesion molecule 1 L homeolog)
- ncam1.S (neural cell adhesion molecule 1 S homeolog)
- plat.L (plasminogen activator, tissue L homeolog)
- rara.L (retinoic acid receptor alpha L homeolog)
- rara.S (retinoic acid receptor alpha S homeolog)
- sncb.L (synuclein beta L homeolog)
- sncb.S (synuclein beta S homeolog)
- zbtb16.L (zinc finger and BTB domain containing 16 L homeolog)
- zbtb16.S (zinc finger and BTB domain containing 16 S homeolog)
